Gene set: LINC02307
Species: Homo sapiens
Database: Enrichr library lncHUB lncRNA Co-Expression
Set type: genes whose expression correlates most with the named gene across public RNA-seq samples
Resource: https://amp.pharm.mssm.edu/lnchub/

Genes (100):
APOH, F2, SERPINA4, MST1, DDX53, FAM133A, GLYCTK, C2, PPP4R3C, COX7B2, SSX3, SMLR1, TGIF2LY, AKR1C4, SLC30A10, APOC3, MAGEA6, TUBA3C, APOB, CCDC169-SOHLH2, APOM, CSAG3, OR5M10, PAQR9, PCYT2,
PKLR, MAGEA3, MAGEA1, OR8G1, KNG1, INHBC, MAGEA12, ITIH3, SERPIND1, MGAT2, ATF5, ASGR1, FTHL17, SLC38A3, OSGIN1, PLG, OR5H2, MLXIPL, SEPHS2, CYP7A1, RTN4RL2, SSX1, SOHLH2, ABCG5, UGT3A1,
TPTE, ANG, NPFFR2, CLGN, OR8A1, DNAAF2, AMBP, TGIF2LX, NAA11, RFPL4B, GALK1, GTSF1, HCN3, PRPSAP1, ARID3C, PROC, MTTP, GPR88, ZNF735, ALB, RBP4, SSX2B, GC, F12, ITIH1,
CPD, MAGEA2, CSAG1, SSX7, PAGE2, INHBE, DCAF4L2, CSAG2, OR8G5, DCAF8L2, ABCG8, AHSG, ARG1, FKBP3, SSX2, VTN, FETUB, GBP7, MAGEA2B, SERPINA10, TF, SLC22A7, CHST13, SLC16A13, XAGE5
